Gene list: hsa-miR-2964a-3p
Species: Homo sapiens
Database: Harmonizome dataset TargetScan Predicted Conserved microRNA Targets
Link: http://www.targetscan.org/cgi-bin/targetscan/vert_70/targetscan.cgi?mirg=hsa-miR-2964a-3p
Set type: microRNA
Association: target gene-microRNA associations predicted using conserved miRNA seed sequences
Measurement: association by computational motif search

Genes (122):
FOXN2, SOD3, AFF4, ABCA1, KRT2, CDC27, NPEPPS, PAQR3, CA5B, TIGD6, HIC2, RC3H1, PACRG, BRCC3, RAB6A, GNRHR, SYNC, PGM3, STEAP2, CLCC1, SOX21, WASL, SCRT2, CEP350, SLC6A14,
CHRFAM7A, GDF6, SATB1, ATG4B, GLO1, SGIP1, FAM199X, NCOR1, CREB5, ARHGAP29, SHISA6, LRRFIP2, PLEC, EML1, BMPR2, NLK, PURB, ZNF592, EOMES, ZFHX3, UNC5C, TRAF3, ANKRD13C, CAMK1D, GALNT7,
DPP10, SPATA18, SLC6A6, FAR1, KMT5B, PICALM, MAPRE2, PCSK2, CELSR2, CACNA1I, MAP2K4, ARID5B, LBX1, MYT1, ZCCHC24, PIK3R1, C5orf63, PECAM1, CREBBP, AGBL4, ESRRG, ANAPC16, NFIB, EPN1, LIN7C,
DDX3X, HAPLN1, TAOK1, BRWD1, CTDSPL2, QSER1, TTYH3, SETBP1, HELZ, ANKIB1, TMEM178B, GREM2, FRAT1, CXADR, TXLNG, MON2, SERTAD2, TENM1, SCNN1A, CNOT2, ENC1, MYO5A, NUFIP2, NCOA3, SOBP,
LIMD2, RPGRIP1L, ATP6V1C2, ANKRD52, BSN, NAV1, SH3TC2, CNNM1, BCAT1, MKNK1, AEBP2, SOX6, DCX, TMF1, USP46, SLC7A11, C17orf75, TMOD2, BCL11B, TNRC6C, LCOR, ONECUT2
